# enterobactin binding

Organism: Pseudomonas aeruginosa PAO1
Source: Gene Ontology annotations
Aspect: molecular function
Evidence codes: IDA direct assay

Binding to enterobactin.

Genes annotated directly (2):
- pfeA (ferric enterobactin receptor): enables, IDA PMID:35101443
- fptA (Fe(III)-pyochelin outer membrane receptor): enables, IDA PMID:16139844

Identifier: GO:1903981
Synonyms: enterochelin binding
Parent terms: is a macrolide binding; is a anion binding; is a heterocyclic compound binding
